Organism: Homo sapiens
Source: GTRD 20.06 (part 3 of 3)
Method: at least one ChIP-seq meta-cluster of the factor in the promoter, -1000 to +100 bp from the transcription start site

Bound genes, continued:
NUF2, NUFIP1, NUFIP2, NUMA1, NUP107, NUP153, NUP155, NUP188, NUP205, NUP214, NUP37, NUP42, NUP43, NUP54, NUP58, NUPR1, NUS1, NUTM1, NVL, NWD1, NXF1, NXN, NXNL2, NXPH3, NXT1,
NXT2, OARD1, OAS1, OAT, OAZ3, OBSL1, OCIAD2, ODAD3, ODF2, ODR4, OGA, OGDH, OGDHL, OGFOD2, OGFOD3, OGFRL1, OGG1, OGT, OIP5-AS1, OLA1, OLFM1, OLFML3, OLMALINC, OPA1, ORC2,
ORC3, ORMDL1, ORMDL3, OS9, OSBP, OSBP2, OSBPL10, OSBPL1A, OSBPL3, OSBPL6, OSBPL8, OSBPL9, OSGEP, OSGEPL1, OSGEPL1-AS1, OSGIN1, OSGIN2, OSMR, OSR2, OST4, OTOG, OTUB1, OTUD4, OTUD7B, OTX1,
OVCA2, OVGP1, OVOL1, OVOL1-AS1, OVOL2, OXA1L, OXA1L-DT, OXLD1, OXNAD1, OXR1, OXSM, P2RX6, P2RY6, P2RY8, P4HA2, P4HA3, P4HB, PABIR1, PABIR3, PABPC4L, PABPN1, PACS1, PACSIN3, PADI1, PAF1,
PAFAH1B2, PAFAH1B3, PAFAH2, PAIP2B, PAK1IP1, PAK4, PAK5, PALB2, PALLD, PALM2, PALS1, PAM, PAM16, PAMR1, PAN2, PAN3, PANK1, PANK2, PAPLN, PAPOLA, PAPOLG, PAQR4, PAQR9-AS1, PARAIL, PARD3,
PARD6B, PARG, PARGP1, PARK7, PARL, PARLP1, PARN, PARP1, PARP3, PARPBP, PART1, PARVG, PASK, PATZ1, PAXBP1, PAXIP1, PAXIP1-DT, PBDC1, PBK, PBRM1, PBX1, PCAT7, PCBD1, PCBP1, PCBP1-AS1,
PCBP2, PCBP3, PCDH1, PCDH15, PCDH9, PCDHB13, PCDHB16, PCDHB2, PCDHB8, PCDHB9, PCDHGB1, PCDHGC3, PCED1A, PCF11, PCGF1, PCID2, PCK2, PCLAF, PCM1, PCNP, PCNT, PCNX2, PCNX4, PCOLCE, PCSK4,
PCYOX1, PCYOX1L, PCYT1A, PDCD2, PDCD5, PDCD6, PDCD6IP, PDCD7, PDCL, PDCL3, PDE4B, PDE4D, PDE4DIP, PDE6D, PDE8A, PDF, PDGFA, PDHX, PDIA3, PDIA4, PDK2, PDK4, PDLIM1, PDLIM2, PDLIM5,
PDP1, PDPK1, PDPR2P, PDRG1, PDS5A, PDS5B, PDSS1, PDSS2, PDXDC1, PDXDC2P, PDXDC2P-NPIPB14P, PDXK, PDZD2, PDZD7, PDZK1, PDZRN3, PEAK1, PEDS1, PEDS1-UBE2V1, PEF1, PELATON, PELP1, PELP1-DT, PEMT, PEPD,
PER1, PER3, PET100, PET117, PEX1, PEX10, PEX11A, PEX11B, PEX13, PEX14, PEX2, PEX26, PEX3, PEX39, PEX5, PFAS, PFDN1, PFDN2, PFDN4, PFDN5, PFKFB2, PFKFB3, PFKFB3-AS1, PFKM, PGAM5,
PGBD4, PGC, PGD, PGGT1B, PGK1, PGLYRP2, PGM2L1, PGR, PGRMC2, PGS1, PHACTR3, PHB1, PHB2, PHC2, PHF1, PHF12, PHF13, PHF14, PHF19, PHF21A, PHF23, PHF5A, PHF7, PHIP, PHKA2,
PHKG1, PHKG2, PHLDA1, PHLDA3, PHLDB1, PHLDB2, PHLPP1, PHOSPHO2, PHYKPL, PI3, PI4K2A, PI4KA, PIAS1, PIAS3, PIAS4, PIERCE2, PIF1, PIGB, PIGBOS1, PIGF, PIGG, PIGL, PIGM, PIGO, PIGO-AS1,
PIGQ, PIGS, PIGT, PIGU, PIH1D1, PIH1D2, PIK3AP1, PIK3C2A, PIK3C2G, PIK3CA, PIK3IP1, PIK3R1, PIK3R2, PIK3R3, PIM1, PIN4, PINX1, PIP4K2C, PIP4P1, PIP4P2, PIP5K1A, PIP5K1B, PIPOX, PITPNB, PITPNM1,
PITX1-AS1, PITX2, PKD1L2, PKIB, PKIG, PKM, PKMYT1, PKN2, PKNOX1, PKP2, PKP4, PKP4-AS1, PLA2G15, PLA2G4B, PLA2G4C, PLA2G4E-AS1, PLA2G6, PLAAT3, PLAGL1, PLAGL2, PLAU, PLB1, PLCB4, PLCG1, PLCXD2,
PLD1, PLD3, PLD6, PLEC, PLEKHA3, PLEKHA6, PLEKHA8, PLEKHA8P1, PLEKHB1, PLEKHF2, PLEKHG1, PLEKHG3, PLEKHG4, PLEKHH3, PLEKHJ1, PLEKHM1, PLEKHM3, PLEKHS1, PLK1, PLK3, PLOD1, PLOD2, PLPP1, PLPP3, PLS1,
PLSCR5, PLXDC1, PLXNA4, PM20D2, PMEL, PMEPA1, PML, PMM1, PMPCA, PMPCB, PMS1, PMS2CL, PMS2P3, PMVK, PNISR, PNKP, PNN, PNPLA2, PNPLA6, PNPLA8, PNPO, PNRC2, POC1A, POC1B-GALNT4, POC5,
POFUT1, POFUT3, POGK, POGZ, POLA1, POLA2, POLD1, POLD2, POLDIP3, POLE, POLE2, POLE3, POLE4, POLG, POLG-DT, POLG2, POLL, POLR1A, POLR1B, POLR1F, POLR1H, POLR1HASP, POLR2J, POLR2J3-UPK3BL2, POLR2J4,
POLR2M, POLR3A, POLR3B, POLR3E, POLR3F, POLR3G, POLR3K, POM121, POM121L2, PON3, POP4, POP5, POP7, POR, POT1, POU2F1, POU2F3, PPA1, PPA2, PPAN, PPAN-P2RY11, PPARD, PPARG, PPCDC, PPFIA3,
PPFIA4, PPFIBP1, PPHLN1, PPIA, PPIB, PPIC, PPIH, PPIL2, PPIL3, PPIL4, PPIP5K2, PPL, PPM1B, PPM1D, PPM1H, PPM1J, PPM1L, PPP1CC, PPP1R10, PPP1R11, PPP1R12A, PPP1R12A-AS1, PPP1R12B, PPP1R12C, PPP1R15B,
PPP1R1C, PPP1R35, PPP1R37, PPP1R3D, PPP1R3F, PPP1R42, PPP1R7, PPP1R8, PPP1R9B, PPP2R1A, PPP2R3B, PPP2R3C, PPP2R5B, PPP2R5C, PPP3CA, PPP3CA-DT, PPP3CB, PPP3CB-AS1, PPP3R1, PPP4R1, PPP4R3B, PPP4R3B-DT, PPP5D1P, PPP6C, PPP6R1,
PPP6R3, PPRC1, PPWD1, PRAF2, PRANCR, PRCP, PRDM10, PRDM11, PRDX1, PREB, PRELID3B, PREPL, PREX1, PRG4, PRICKLE1, PRICKLE2-AS1, PRICKLE2-AS3, PRIMA1, PRKAB1, PRKAB2, PRKAG2, PRKAR1A, PRKAR2B, PRKCD, PRKCE,
PRKCH, PRKCSH, PRKD2, PRKRIP1, PRLR, PRMT1, PRMT5, PRMT5-DT, PRMT6, PRMT7, PRMT9, PRNP, PROCA1, PROCR, PRORP, PROS1, PROSER1, PROSER2, PROSER2-AS1, PROSER3, PRP4K, PRPF18, PRPF19, PRPF31, PRPF40A,
PRPF40B, PRPS1L1, PRPSAP1, PRR11, PRR13, PRR14, PRR15L, PRRC2A, PRRC2B, PRRC2C, PRRG2, PRRG4, PRRT1B, PRSS16, PRSS22, PRSS23, PRUNE2, PSAT1, PSCA, PSEN2, PSIP1, PSKH1, PSKH2, PSMA1, PSMA2,
PSMA3, PSMA3-AS1, PSMA5, PSMA7, PSMB1, PSMB4, PSMB5, PSMB7, PSMB9, PSMC1, PSMC2, PSMC3, PSMD1, PSMD12, PSMD14, PSMD14-DT, PSMD3, PSMD5, PSMD6, PSMD6-AS2, PSMD7, PSMD7-DT, PSMD8, PSMD9, PSME2P3,
PSME3IP1, PSMF1, PSMG3, PSPC1, PSPH, PSTK, PTAR1, PTCD1, PTCD2, PTCD3, PTCH1, PTDSS1, PTEN, PTGES3, PTK2, PTK6, PTPA, PTPN1, PTPN12, PTPN23, PTPN23-DT, PTPN4, PTPN6, PTPRB, PTPRD,
PTPRD-DT, PTPRF, PTPRH, PTPRK, PTRH1, PTRH2, PTRHD1, PTS, PTX3, PUM1, PUM2, PUM3, PURB, PURPL, PUS1, PUS7L, PUSL1, PVT1, PWP1, PWWP3A, PXK, PXMP2, PXN-AS1, PXYLP1, PYGO2,
PYM1, PYROXD2, QDPR, QRSL1, QSOX1, QSOX2, QTMAN, QTRT2, R3HCC1L, R3HDM1, R3HDM2, R3HDM2-DT, RAB11A, RAB11B, RAB11B-AS1, RAB13, RAB14, RAB18, RAB1B, RAB21, RAB26, RAB27A, RAB29, RAB2A, RAB2B,
RAB30, RAB30-DT, RAB31, RAB39B, RAB3C, RAB3D, RAB3GAP2, RAB5A, RAB5B, RAB5C, RAB5IF, RAB6A, RAB6D, RAB7A, RAB8B, RABEP1, RABEPK, RABGAP1L, RABGEF1, RABGGTA, RABGGTB, RABL3, RACGAP1, RAD1, RAD18,
RAD23B, RAD51AP1, RAD51B, RAD51C, RAD52, RAD54B, RAD54L, RAD9B, RAET1E, RAET1E-AS1, RAF1, RALGAPB, RAMAC, RAN, RANBP1, RANBP10, RANBP17, RANBP2, RANBP6, RANBP9, RANGAP1, RAP1GDS1, RAP2A, RAP2B, RAPGEF1,
RAPGEF4, RARA, RARG, RARS2, RASA2-IT1, RASAL2, RASAL2-AS1, RASGEF1B, RASGEF1C, RASGRF1, RASGRP3, RASGRP4, RASL11A, RASSF6, RB1, RB1-DT, RBAK, RBAK-RBAKDN, RBBP5, RBBP7, RBBP8, RBBP8NL, RBFOX2, RBIS, RBKS,
RBL1, RBL2, RBM10, RBM12B, RBM12B-DT, RBM14, RBM14-RBM4, RBM15B, RBM17, RBM18, RBM19, RBM20, RBM22, RBM23, RBM25, RBM27, RBM27-POU4F3, RBM28, RBM38, RBM39, RBM42, RBM45, RBM47, RBM48, RBM5,
RBM6, RBM7, RBM8A, RBMS1, RBMS2, RBMX2P1, RBPJ, RBSN, RCAN1, RCC1L, RCE1, RCHY1, RCN1, RCOR1, RCOR3, RDH10-AS1, RDH11, RDH13, RDH14, RDH5, RECQL4, RECQL5, REEP5, REEP6, REG4,
REL-DT, RELA, RELCH, REPIN1, REPIN1-AS1, RERE, RERGL, RESF1, RETREG3, RETSAT, REV1, REV3L, REXO1, REXO4, RFC3, RFESD, RFFL, RFT1, RFX1, RFX2, RFX4, RFXANK, RGL1, RGL2, RGMB,
RGMB-AS1, RGPD8, RGS20, RGS3, RGS5, RGS9, RHBDD2, RHBDD3, RHBDF1, RHCE, RHEB, RHOA, RHOB, RHOBTB1, RHOBTB2, RHOBTB3, RHOF, RHOH, RHOQ, RHOT1, RHOT2, RHPN2, RIC8B, RIF1, RIGI,
RIMOC1, RING1, RINL, RINT1, RIOK2, RIOK3, RIOX1, RIOX2, RIPK1, RIPOR1, RIPOR2, RIPOR3, RLF, RLIG1, RMDN1, RMDN3, RMI2, RMND1, RMND5A, RMP64, RN7SKP175, RN7SKP2, RN7SL153P, RN7SL184P, RN7SL198P,
RN7SL2, RN7SL209P, RN7SL211P, RN7SL299P, RN7SL346P, RN7SL418P, RN7SL429P, RN7SL446P, RN7SL519P, RN7SL615P, RN7SL688P, RN7SL736P, RN7SL784P, RN7SL815P, RNA5SP119, RNA5SP144, RNA5SP152, RNA5SP241, RNA5SP277, RNA5SP283, RNA5SP429, RNA5SP492, RNA5SP60, RNA5SP89, RNASE4,
RNASEH1, RNASEH1-DT, RNASEH2C, RNASEL, RND1, RND3, RNF103, RNF103-CHMP3, RNF11, RNF111, RNF114, RNF121, RNF126, RNF13, RNF130, RNF139, RNF139-DT, RNF141, RNF144B, RNF145, RNF166, RNF167, RNF169, RNF181, RNF185,
RNF19B, RNF213-AS1, RNF216, RNF216P1, RNF220, RNF222, RNF32, RNF34, RNF39, RNF4, RNF40, RNF43, RNF44, RNF6, RNFT1, RNFT1-DT, RNFT2, RNPEP, RNPEPL1, RNPS1, RNU1-103P, RNU1-108P, RNU1-138P, RNU1-23P, RNU12,
RNU2-19P, RNU2-2, RNU2-63P, RNU4-1, RNU4-2, RNU4-72P, RNU4-86P, RNU5B-1, RNU5E-6P, RNU6-1, RNU6-1008P, RNU6-107P, RNU6-1106P, RNU6-1160P, RNU6-1220P, RNU6-143P, RNU6-313P, RNU6-360P, RNU6-433P, RNU6-450P, RNU6-563P, RNU6-678P, RNU6-784P, RNU6-8, RNU6-800P,
RNU6-886P, RNU6-925P, RNU6-951P, RNU6-999P, RNU7-116P, RNU7-140P, RNU7-195P, RNU7-27P, RNU7-59P, RNVU1-14, RNVU1-15, RNVU1-2, RNVU1-21, RNVU1-27, RNVU1-34, RNVU1-6, RNY1, RNY1P11, RNY3, RO60, ROBO1, ROCK1P1, ROGDI, ROM1, ROMO1,
ROR1-AS1, ROR2, RORC, RP1, RP9, RPA2, RPA3, RPE, RPF1, RPF2, RPGRIP1, RPIA, RPL12, RPL13A, RPL13AP21, RPL14, RPL15, RPL15P20, RPL17, RPL17-C18orf32, RPL18, RPL19P14, RPL21, RPL21P116, RPL22,
RPL22L1, RPL23A, RPL23AP79, RPL24, RPL26, RPL26L1, RPL26L1-AS1, RPL26P8, RPL27, RPL27A, RPL27P3, RPL29, RPL3, RPL30, RPL32, RPL32P3, RPL32P30, RPL34, RPL34-DT, RPL36, RPL36A, RPL36A-HNRNPH2, RPL38, RPL4, RPL5P11,
RPL5P24, RPL5P7, RPL6, RPL7A, RPL7AP26, RPL7L1P8, RPL7P30, RPL8P5, RPL9, RPLP0, RPLP1, RPN1, RPP14, RPRD2, RPS11, RPS12, RPS13, RPS13P8, RPS14, RPS15, RPS15A, RPS16, RPS17, RPS18, RPS19,
RPS20, RPS20P25, RPS23, RPS24, RPS24P12, RPS26, RPS27, RPS27L, RPS29, RPS3, RPS3A, RPS5, RPS5P5, RPS6, RPS6KA1, RPS6KA2, RPS6KA3, RPS6KB1, RPS6KB2, RPS7, RPS9, RPSAP31, RPTOR, RPUSD2, RRAGA,
RRAGC-DT, RRAS, RRBP1, RRM1, RRM2B, RRN3, RRP15, RRP1B, RRP9, RSAD1, RSBN1, RSPH14, RSPO2, RSPRY1, RSRC1, RSU1, RTBDN, RTCB, RTEL1, RTEL1-TNFRSF6B, RTF2, RTKN2, RTN2, RTN4, RTN4IP1,
RTRAF, RTTN, RUFY1, RUFY3, RUMY1, RUMY2, RUSF1, RUSF1-DT, RUVBL1, RWDD1, RWDD3, RWDD3-DT, RXRB, RYK, S100A10, S100A11, S100A12, S100A16, S100A2, S100A4, S100A8, S100PBP, SACK1A, SACK1A-AS1, SACM1L,
SAE1, SALL4, SAMD11, SAMD13, SAMD4A, SAMD4B, SAMHD1, SAMTOR, SAP130, SAP18, SAP30BP, SAP30L, SAP30L-AS1, SAPCD1, SAPCD2, SAR1A, SAR1B, SARS2, SART1, SART3, SASS6, SAT1, SAT1-DT, SAT2, SATB1,
SAXO1, SAXO6, SBDS, SBDSP1, SBK1, SBNO1, SBNO2, SCAF1, SCAF11, SCAMP1, SCAMP1-AS1, SCAMP2, SCAMP3, SCAMP4, SCAMP5, SCAND3, SCAND3-AS1, SCAPER, SCARNA13, SCARNA16, SCARNA2, SCAT1, SCAT2, SCAT8, SCD,
SCFD2, SCG5, SCGB1D2, SCIN, SCLT1, SCMH1, SCNN1A, SCO1, SCOC, SCP2, SCRIB, SCRN3, SCUBE1-AS1, SCYL1, SCYL2, SCYL3, SDAD1, SDC3, SDE2, SDHA, SDHAF3, SDHAP1, SDHAP2, SDHD, SDK1,
SDK2, SEC13, SEC14L1, SEC14L2, SEC14L5, SEC16A, SEC22B, SEC23A, SEC23A-AS1, SEC23IP, SEC24C, SEC31A, SEC62, SECISBP2, SECISBP2L, SEL1L, SEL1L2, SEL1L3, SELENBP1, SELENOH, SELENOK, SELENOM, SELENOT, SELENOW, SELL,
SEMA3A, SEMA3B, SEMA3C, SEMA3E, SEMA4B, SEMA4D, SEMA5B, SEMA6A, SEMA6D, SEMA7A, SENP1, SENP5, SEPSECS, SEPTIN1, SEPTIN10, SEPTIN12, SEPTIN4-AS1, SEPTIN7P13, SEPTIN7P2, SERAC1, SERINC4, SERP1, SERPINA1, SERPINA3, SERPINB8,
SERTAD1, SERTAD2, SERTAD3, SERTAD3-AS1, SERTAD4, SESN1, SESN2, SET, SETD1A, SETD2, SETD4, SETD5, SETDB1, SETDB2, SEZ6L2, SF1, SF3A2, SF3A3, SF3B2, SF3B4, SF3B5, SF3B6, SFI1, SFN, SFPQ,
SFR1, SFXN3, SGF29, SGK1, SGK3, SGMS1, SGMS2, SGO1, SGO2, SGPL1, SGPP1, SGTA, SH2B1, SH2D3C, SH2D4A, SH2D6, SH3BGR, SH3PXD2A-AS1, SH3RF2, SH3TC1, SHANK1, SHANK2, SHARPIN, SHB, SHBG,
SHC2, SHC4, SHCBP1L, SHOC1, SHPRH, SHROOM2, SHROOM3, SHTN1, SIK3, SIKE1, SIN3A, SIPA1L1, SIRT2, SIRT4, SIRT6, SIX2, SKA2, SKA3, SKI, SKIC2, SKIC3, SKIC8, SKIDA1, SLAIN2, SLC11A2,
SLC12A6, SLC12A7, SLC12A8, SLC12A9, SLC15A2, SLC16A1, SLC16A13, SLC16A5, SLC16A7, SLC17A5, SLC18B1, SLC19A3, SLC1A4, SLC1A5, SLC20A1, SLC20A2, SLC22A4, SLC24A1, SLC24A4, SLC25A1, SLC25A11, SLC25A12, SLC25A15, SLC25A16, SLC25A19,
SLC25A23, SLC25A24, SLC25A25, SLC25A27, SLC25A28, SLC25A3, SLC25A32, SLC25A35, SLC25A36, SLC25A42, SLC25A44, SLC25A45, SLC25A51, SLC25A53, SLC26A1, SLC26A11, SLC26A6, SLC26A7, SLC27A4, SLC27A5, SLC28A2-AS1, SLC29A2, SLC29A3, SLC2A1, SLC2A4,
SLC2A4RG, SLC2A8, SLC2A9-AS1, SLC30A10, SLC30A5, SLC30A6, SLC30A6-DT, SLC30A7, SLC31A1, SLC33A1, SLC35A3, SLC35A4, SLC35B1, SLC35B4, SLC35D2, SLC35D4, SLC35E1, SLC35E3, SLC35F5, SLC36A1, SLC36A4, SLC37A4, SLC38A10, SLC38A12, SLC38A2,
SLC38A2-AS1, SLC38A6, SLC38A9, SLC39A11, SLC39A13, SLC39A2, SLC39A3, SLC39A6, SLC39A7, SLC41A2, SLC41A3, SLC44A1, SLC44A2, SLC45A4, SLC48A1, SLC49A4, SLC4A10, SLC4A1AP, SLC4A2, SLC4A4, SLC4A7, SLC4A8, SLC4A8-AS1, SLC50A1, SLC60A2,
SLC60A2-DT, SLC66A1LP, SLC66A3, SLC68A1, SLC6A6, SLC71A3P, SLC7A11, SLC7A5, SLC7A7, SLC7A8, SLC9A4, SLC9B1, SLCO3A1, SLCO5A1, SLCO5A1-AS1, SLEAR, SLF1, SLIRP, SLITRK6, SLMAP, SLPI, SLTM, SLU7, SLURP1, SLX4IP,
SLX9, SMAD1, SMAD3, SMAD3-AS1, SMAD5, SMAD6, SMAD7, SMAGP, SMARCA2, SMARCA4, SMARCAD1, SMARCAD1-DT, SMARCC1, SMARCC2, SMARCD2, SMARCD3, SMARCE1, SMC4, SMC6, SMG1P3, SMG5, SMG6, SMG7, SMG7-AS1, SMG8,
SMG9, SMIM13, SMIM14, SMIM14-DT, SMIM20, SMIM26, SMIM29, SMIM31, SMIM5, SMIM7, SMNDC1, SMPD1, SMPD3, SMPD4, SMPD4BP, SMU1, SMUG1, SMURF2, SMYD4, SMYD5, SNAI3, SNAI3-AS1, SNAP23, SNAP25, SNAP25-AS1,
SNAP29, SNAP47, SNAPC3, SNAPC4, SNAPC5, SNCAIP-AS3, SND1, SNED1, SNF8, SNHG10, SNHG11, SNHG15, SNHG16, SNHG17, SNHG19, SNHG20, SNHG21, SNHG25, SNHG26, SNHG29, SNHG32, SNHG35, SNHG5, SNHG7, SNORA13,
SNORA17A, SNORA17B, SNORA50C, SNORD101, SNORD104, SNORD118, SNORD12C, SNORD13, SNORD15A, SNORD19, SNORD42B, SNORD43, SNORD48, SNORD54, SNORD58B, SNORD60, SNORD84, SNRNP200, SNRNP25, SNRNP27, SNRNP40, SNRNP70, SNRPA, SNRPA1, SNRPA1-DT,
SNRPB, SNRPB2, SNRPC, SNRPD1, SNRPD3, SNRPF, SNRPF-DT, SNRPG, SNTB2, SNW1, SNX1, SNX10-AS1, SNX12, SNX15, SNX16, SNX17, SNX18, SNX21, SNX27, SNX5, SNX7, SOCS2, SOCS4, SOCS6, SOD2,
SORBS1, SORBS2, SORT1, SOS1, SOS2, SOWAHC, SOX2, SOX2-OT, SOX6, SP1, SP5, SPAG1, SPAG17, SPAG4, SPAG7, SPAG8, SPAG9, SPART, SPAST, SPATA13, SPATA24, SPATA4, SPC25, SPCS2, SPDEF,
SPDL1, SPECC1, SPECC1L, SPEF1, SPEF2, SPG11, SPHK1, SPHK2, SPICE1, SPINK5, SPINT2, SPIRE2, SPOP, SPOUT1, SPRED1, SPRED2, SPRING1, SPRY1, SPRY4, SPRYD7, SPSB3, SPTBN1, SPTBN4, SPTLC1, SPTSSB,
SPTY2D1, SQLE, SQLE-DT, SRA1, SRC, SRCAP, SRCAP-AS1, SRD5A3, SRD5A3-AS1, SREK1, SREK1IP1, SRFBP1, SRGAP1, SRGAP2, SRGAP2C, SRI, SRP19, SRP68, SRP72, SRP72P2, SRP9, SRPK1, SRPRB, SRRD, SRRM1,
SRRM3, SRRM5, SRSF1, SRSF11, SRSF2, SRSF3, SRSF4, SRSF5, SRSF7, SRSF8, SS18L1, SSBP1, SSBP2, SSBP3, SSNA1, SSR1, SSR2, SSR3, SSR4P1, SSTR5, SSTR5-AS1, SSU72, SSU72-AS1, SSX2IP, ST18,
ST20, ST20-MTHFS, ST6GALNAC4, ST7L, ST8SIA1, STAG3, STAG3L5P, STAMBP, STAP2, STARD10, STARD13-AS, STARD4, STAT1, STAT2, STAT3, STAU2, STAU2-AS1, STC1, STC2, STEAP2, STEAP2-AS1, STEAP3, STEEP1, STIM2, STING1,
STK11IP, STK3, STK31, STK32C, STK33, STK35, STK38L, STK4, STK4-DT, STK40, STMN3, STOM, STOML1, STOML2, STON2, STPG1, STPG2, STRA6, STRADA, STRADB, STRN, STRN4, STT3B, STUM, STX10,
STX16, STX16-NPEPL1, STX17, STX18, STX18-AS1, STX19, STX3, STX7, STX8, STXBP3, STXBP4, STYK1, SUB1, SUCLG1, SUDS3, SUFU, SUGCT, SUGP1, SUGT1, SUGT1-DT, SULF1, SULF2, SULT1A1, SULT1A2, SULT1E1,
SULT2B1, SULT6B1, SUMF2, SUN2, SUOX, SUPT16H, SUPT4H1, SUPT5H, SUPT7L, SUPV3L1, SURF1, SURF2, SUSD6, SUV39H2, SVOP, SWAP70, SWI5, SYAP1, SYBU, SYCE2, SYCP2, SYMPK, SYNE1, SYNE2, SYNGR2,
SYNGR4, SYNJ2BP, SYNJ2BP-COX16, SYNM, SYNPR, SYNRG, SYP, SYS1, SYS1-DBNDD2, SYT1, SYT17, SYT7, SYT8, SYTL1, SYTL5, SYVN1, SZRD1, SZT2, TAB3, TACO1, TACR1, TACR1-AS1, TADA1, TADA2A, TAF11,
TAF12, TAF13, TAF1B, TAF1C, TAF2, TAF3, TAF5, TAF6L, TAF7, TAF8, TAFA2, TAL2, TANGO6, TANK, TAOK3, TAP1, TAP2, TAPT1, TARS1, TARS2, TAS1R1, TAS2R19, TASOR2, TASP1, TATDN1,
TATDN2, TATDN3, TAX1BP1-AS1, TAX1BP3, TBC1D1, TBC1D10A, TBC1D10B, TBC1D12, TBC1D13, TBC1D14, TBC1D17, TBC1D19, TBC1D2, TBC1D22A, TBC1D23, TBC1D2B, TBC1D31, TBC1D3P1, TBC1D3P1-DHX40P1, TBC1D5, TBC1D8, TBC1D8-AS1, TBC1D9, TBC1D9B, TBCA,
TBCCD1, TBCD, TBL1X, TBL1XR1, TBL2, TBL3, TBP, TBPL1, TBX20, TBX3, TBX6, TBXAS1, TCAF1, TCEA1, TCEA2, TCERG1, TCF19, TCF25, TCF3, TCF7L2, TCFL5, TCHHL1, TCHP, TCN1, TCTA,
TCTN1, TCTN2, TDP1, TDP2, TDRD3, TDRD5, TDRKH, TDRKH-AS1, TEAD1, TEAD2, TECPR1, TECPR2, TEDC1, TEDC2, TEF, TEFM, Telomerase-vert, TENM4-AS1, TENT2, TENT4B, TENT5A, TENT5C, TEPSIN, TERC, TERF1,
TERF2, TES, TESK2, TESMIN, TET2, TET3, TEX13A, TEX14, TEX2, TEX26-AS2, TEX261, TFAM, TFAP2A, TFAP2C, TFAP4, TFB1M, TFB2M, TFCP2, TFDP2, TFE3, TFEB, TFF1, TFPI2, TFPT, TGFBI,
TGFBR2, TGFBR3, TGIF1, TGIF2, TGM1, TGM5, TGOLN2, TGS1, THADA, THAP1, THAP10, THAP12, THAP4, THAP5, THAP6, THAP7, THAP7-AS1, THAP9, THAP9-AS1, THBS1, THBS3, THBS4, THEM4, THOC1, THOC3,
THOC5, THOC7, THOC7-AS1, THRA, THRB, THSD4, THUMPD1, THUMPD3-AS1, TIA1, TIAF1, TICAM1, TICRR, TIFA, TIGAR, TIGD2, TIGD5, TIGD6, TILRLS, TIMM10, TIMM10B, TIMM22, TIMM23, TIMM23B, TIMM44, TIMM50,
TIMM8B, TIMM9, TIPARP, TIPIN, TIPRL, TJAP1, TJP2, TJP3, TK1, TK2, TLCD3B, TLE1, TLE1-DT, TLE3, TLE4, TLE6, TLK2, TLN2, TLNRD1, TLR5, TM2D1, TM4SF4, TM7SF3, TM9SF4, TMA16,
TMA7, TMBIM1, TMBIM4, TMBIM6, TMC1, TMC6, TMC7, TMCC2, TMCO6, TMED1, TMED10, TMED2, TMED3, TMED4, TMED7, TMED7-TICAM2, TMED9, TMEM101, TMEM102, TMEM105, TMEM106C, TMEM109, TMEM120A, TMEM125, TMEM126A,
TMEM126B, TMEM127, TMEM128, TMEM131, TMEM132A, TMEM134, TMEM138, TMEM141, TMEM143, TMEM144, TMEM14B, TMEM14B-DT, TMEM160, TMEM161A, TMEM161B, TMEM161B-DT, TMEM165, TMEM167B, TMEM170A, TMEM176A, TMEM177, TMEM178B, TMEM184A, TMEM185B, TMEM192,
TMEM198, TMEM203, TMEM205, TMEM208, TMEM210, TMEM214, TMEM218, TMEM222, TMEM230, TMEM237, TMEM242, TMEM243, TMEM245, TMEM248, TMEM25, TMEM254, TMEM258, TMEM259, TMEM260, TMEM265, TMEM266, TMEM30A-DT, TMEM33, TMEM38A, TMEM39A,
TMEM39B, TMEM41A, TMEM41B, TMEM43, TMEM44, TMEM53, TMEM54, TMEM62, TMEM63A, TMEM63B, TMEM63C, TMEM68, TMEM69, TMEM70, TMEM79, TMEM87B, TMEM9, TMEM91, TMEM94, TMEM97, TMOD2, TMPO, TMPO-AS1, TMPPE, TMPRSS11E,
TMPRSS11F, TMPRSS12, TMPRSS13, TMPRSS3, TMPRSS4, TMSB10, TMSB15B, TMSB4XP4, TMT1A, TMT1B, TMTC2, TMTC3, TMUB2, TMX3, TMX4, TNC, TNFAIP2, TNFRSF10A-DT, TNFRSF10B, TNFSF18, TNK1, TNNC2, TNPO1, TNPO2, TNRC18,
TNRC6A, TNRC6B, TNS2, TNS2-AS1, TOB2, TOE1, TOGARAM1, TOM1L2, TOMM40, TOMM40L, TOMM5, TOMM70, TOP3B, TOP6BL, TOPORS, TOR1A, TOR1AIP1, TOR1B, TOR2A, TOX4, TP53, TP53BP2, TP53INP2, TP53RK, TP53TG1,
TPBG, TPCN1, TPD52, TPGS1, TPH2, TPK1, TPM3, TPMT, TPPP, TPR, TPRA1, TPRG1, TPX2, TRA2A, TRADD, TRAF2, TRAF3IP2, TRAF3IP2-AS1, TRAF4, TRAF5, TRAF7, TRAJ38, TRAK1, TRAK2, TRAM2,
TRAM2-AS1, TRANK1, TRAPPC12, TRAPPC2B, TRAPPC4, TRAPPC8, TRAPPC9, TRAV10, TRAV36DV7, TRAV5, TRAV8-3, TRBV30, TRBV8-1, TRCR1, TRD-AS1, TRDMT1, TREX1, TRIAP1, TRIB1, TRIB3, TRIL, TRIM11, TRIM2, TRIM23, TRIM24,
TRIM26, TRIM27, TRIM32, TRIM33, TRIM37, TRIM39, TRIM41, TRIM56, TRIM69, TRIM8, TRIP12, TRIP4, TRIQK, TRMT1, TRMT10A, TRMT11, TRMT13, TRMT2A, TRMT44, TRMT5, TRMT6, TRMT61B, TRNAU1AP, TRNT1, TROAP,
TRPM4, TRPM8, TRPS1, TRPT1, TRPV6, TRRAP, TSACC, TSC1, TSC2, TSC22D1, TSC22D3, TSEN15, TSEN2, TSEN54, TSFM, TSHR, TSKU, TSKU-AS1, TSLIG3B, TSN, TSNARE1, TSNAX, TSNAX-DISC1, TSNAX-DT, TSNAXIP1,
TSPAN1, TSPAN10, TSPAN13, TSPAN17, TSPAN19, TSPAN31, TSPAN9, TSPYL4, TSPYL5, TSR2, TSSC4, TSSK6, TSTD3, TTBK2, TTC13, TTC16, TTC28-AS1, TTC31, TTC33, TTC39A-AS1, TTC39C, TTC4, TTC41P, TTC5, TTC6,
TTI2, TTL, TTLL1, TTLL11, TTLL12, TTLL3, TTLL5, TTLL6, TTYH2, TTYH3, TUBA1B, TUBA3FP, TUBB8P6, TUBD1, TUBE1, TUBG1, TUBGCP3, TUFM, TUFT1, TULP3, TUT1, TUT7, TVP23B, TWF1, TXK,
TXLNG, TXN2, TXNDC9, TXNIP, TXNL1, TXNL4B, TXNRD1, TXNRD2, TYW1, TYW1B, TYW2, TYW3, TYW5, TZMP1, U2AF2, U2SURP, U2SURP-AS1, UAP1, UBA1, UBA2, UBA5, UBA52, UBAC1, UBALD1, UBALD2,
UBAP1, UBB, UBC, UBE2B, UBE2C, UBE2D1, UBE2D2, UBE2D3, UBE2F, UBE2F-SCLY, UBE2G2, UBE2I, UBE2K, UBE2Q1, UBE2Q2P2, UBE2S, UBE2T, UBE2V1, UBE2V1P4, UBE2W, UBE2Z, UBE3A, UBE3B, UBE3D, UBE4A,
UBL3, UBL4A, UBL5, UBL7, UBL7-DT, UBN1, UBOX5, UBQLN1, UBQLN1-AS1, UBQLN4, UBR1, UBR2, UBR3, UBR7, UBTD1, UBXN1, UBXN11, UBXN2A, UBXN2B, UBXN8, UCA1, UCHL5, UCP2, UFD1, UFD1-AS1,
UFSP1, UFSP2, UGCG, UGGT1, UGP2, UGT2B15, UGT2B7, UHMK1, UIMC1, ULBP2, ULBP3, ULK3, ULK4, UMAD1, UMODL1, UNC119, UNC13B, UNC45A, UNC50, UPF1, UPF2, UPF3B, UPP1, UPP2, UQCC1,
UQCC4, UQCC6, UQCRFS1-DT, UQCRH, UQCRQ, URGCP, URGCP-MRPS24, UROS, USE1, USF2, USF3, USO1, USP1, USP11, USP12, USP13, USP14, USP15, USP18, USP2, USP2-AS1, USP20, USP3, USP30, USP31,
USP32, USP36, USP39, USP4, USP42, USP44, USP45, USP46, USP46-DT, USP47, USP48, USP5, USP54, USP9X, USPL1, UTP14A, UTP15, UTP3, UTRN, UTS2B, UVRAG, UVSSA, UXT, UXT-AS1, VAC14,
VAMP1, VAMP2, VAMP3, VAMP4, VAMP8, VANGL1, VAPB, VARS1, VARS2, VASP, VAV3, VAX2, VCL, VCPKMT, VDAC2, VDAC3, VDR, VEPH1, VEZF1, VGF, VGLL4, VHL, VILL, VIPAS39, VIRMA,
VIRMA-DT, VKORC1, VLDLR, VLDLR-AS1, VMA21, VMA22, VMP1, VNN3P, VOPP1, VPS13C, VPS13D, VPS16, VPS25, VPS26C, VPS28, VPS29, VPS33B, VPS33B-DT, VPS35L, VPS36, VPS37A, VPS37B, VPS37C, VPS39, VPS41,
VPS45, VPS4B, VPS50, VPS51, VPS52, VPS72, VPS8, VRK1, VRK3, VSIG10, VTA1, VTCN1, VTI1A, VTI1B, VTRNA1-1, VTRNA1-2, VTRNA1-3, VWA2, VWA5A, VWA5B2, VWA7, VWA8, VWA8-AS1, VWDE, WAC,
WARS1, WASF1, WASF2, WASHC3, WASHC5, WBP1, WBP11, WBP2, WBP4, WDCP, WDFY1, WDFY2, WDHD1, WDPCP, WDR1, WDR11, WDR11-DT, WDR12, WDR13, WDR17, WDR19, WDR24, WDR25, WDR26, WDR3,
WDR31, WDR33, WDR36, WDR41, WDR43, WDR44, WDR45, WDR45B, WDR47, WDR53, WDR54, WDR59, WDR6, WDR62, WDR7, WDR70, WDR74, WDR75, WDR77, WDR81, WDR82, WDR83, WDR83OS, WDR91, WDR93,
WEE2-AS1, WFDC3, WIPI1, WIZ, WNT2B, WNT5A-AS1, WRAP53, WRNIP1, WSB2, WTAP, WWC1, WWC2, WWC2-AS1, WWC2-AS2, WWOX, WWP1, WWP1-AS1, WWTR1, XAB2, XAGE5, XDH, XKR9, XKRX, XNDC1N, XPC,
XPNPEP1, XPO1, XRCC2, XRN1, XRN2, XRRA1, XTBD1, XXYLT1, YAE1, YAE1-DT, YAP1, YARS1, YARS2, YBX1, YBX3, YIF1A, YIF1B, YIPF5, YIPF6, YJU2, YJU2B, YKT6, YLPM1, YOD1, YPEL2,
YPEL5, YWHAH, YWHAQ, YWHAZ, YY1, Y_RNA, Z93241.1, Z93930.2, Z93930.3, Z94721.1, Z98752.4, Z99774.1, ZBBX, ZBED11, ZBED5, ZBED5-AS1, ZBED8L, ZBTB10, ZBTB11, ZBTB12, ZBTB14, ZBTB21, ZBTB22, ZBTB3, ZBTB33,
ZBTB35, ZBTB4, ZBTB40, ZBTB45, ZBTB49, ZBTB5, ZBTB6, ZBTB7A, ZBTB9, ZC2HC1C, ZC3H10, ZC3H12A, ZC3H13, ZC3H14, ZC3H15, ZC3H3, ZC3H6, ZC3H7A, ZC3H7B, ZC3HC1, ZCCHC14, ZCCHC17, ZCCHC2, ZCCHC4, ZCCHC7,
ZCCHC8, ZCCHC9, ZCRB1, ZDHHC1, ZDHHC4, ZDHHC6, ZEB2, ZEB2-AS1, ZER1, ZFAND1, ZFAND2A, ZFAND2A-DT, ZFAND3, ZFAND3-DT, ZFAND4, ZFAND6, ZFAS1, ZFAT, ZFHX2, ZFHX3, ZFP1, ZFP14, ZFP36L1, ZFP37, ZFP62,
ZFP64, ZFPL1, ZFYVE1, ZFYVE16, ZFYVE19, ZFYVE26, ZFYVE28, ZGPAT, ZGRF1, ZHX1, ZHX1-C8orf76, ZHX3, ZKSCAN1, ZKSCAN2, ZKSCAN3, ZKSCAN4, ZKSCAN8, ZMAT2, ZMAT4, ZMIZ1, ZMPSTE24, ZMYM1, ZMYM3, ZMYM4, ZMYM6,
ZMYND10, ZMYND11, ZMYND8, ZNF10, ZNF106, ZNF112, ZNF12, ZNF133, ZNF136, ZNF138, ZNF141, ZNF143, ZNF143-AS1, ZNF146, ZNF148, ZNF155, ZNF16, ZNF169, ZNF17, ZNF174, ZNF180, ZNF181, ZNF185, ZNF19, ZNF195,
ZNF200, ZNF205, ZNF211, ZNF213, ZNF213-AS1, ZNF215, ZNF217, ZNF219, ZNF22-AS1, ZNF221, ZNF223, ZNF225, ZNF225-AS1, ZNF226, ZNF227, ZNF229, ZNF23, ZNF232, ZNF232-AS1, ZNF24, ZNF25-DT, ZNF251, ZNF252P, ZNF252P-AS1, ZNF254,
ZNF26, ZNF267, ZNF268, ZNF271P, ZNF273, ZNF280D, ZNF281, ZNF282, ZNF286A, ZNF292, ZNF295-AS1, ZNF302, ZNF304, ZNF317, ZNF331, ZNF337, ZNF337-AS1, ZNF341, ZNF341-AS1, ZNF343, ZNF350, ZNF354A, ZNF365, ZNF37BP, ZNF383,
ZNF384, ZNF385A, ZNF385B, ZNF391, ZNF397, ZNF408, ZNF410, ZNF416, ZNF417, ZNF420, ZNF426, ZNF426-DT, ZNF430, ZNF433, ZNF433-AS1, ZNF438, ZNF443, ZNF444, ZNF445, ZNF446, ZNF451, ZNF460, ZNF460-AS1, ZNF461, ZNF473,
ZNF48, ZNF484, ZNF490, ZNF493, ZNF500, ZNF501, ZNF503, ZNF503-AS2, ZNF510, ZNF526, ZNF544, ZNF547, ZNF549, ZNF551, ZNF552, ZNF555, ZNF565, ZNF566, ZNF566-AS1, ZNF567, ZNF572, ZNF573, ZNF576, ZNF579, ZNF580,
ZNF581, ZNF584, ZNF586, ZNF587B, ZNF589, ZNF598, ZNF605, ZNF607, ZNF608, ZNF609, ZNF611, ZNF614, ZNF621, ZNF622, ZNF627, ZNF628, ZNF644, ZNF652, ZNF652-AS1, ZNF669, ZNF670, ZNF670-ZNF695, ZNF681, ZNF687, ZNF687-AS1,
ZNF691, ZNF691-DT, ZNF692, ZNF692-DT, ZNF70, ZNF704, ZNF708, ZNF710, ZNF713, ZNF721, ZNF736, ZNF738, ZNF740, ZNF746, ZNF747, ZNF747-DT, ZNF749, ZNF750, ZNF76, ZNF764, ZNF768, ZNF770, ZNF775, ZNF776, ZNF782,
ZNF783, ZNF784, ZNF785, ZNF787, ZNF789, ZNF790, ZNF790-AS1, ZNF791, ZNF793, ZNF793-AS1, ZNF799, ZNF8, ZNF8-DT, ZNF8-ERVK3-1, ZNF800, ZNF805, ZNF821, ZNF830, ZNF833P, ZNF839, ZNF860, ZNF862, ZNF875, ZNF879, ZNF891,
ZNF92, ZNFX1, ZNG1A, ZNG1E, ZNHIT2, ZNHIT3, ZNHIT6, ZNRD2, ZPLD1, ZRANB2, ZRANB2-DT, ZRANB3, ZSCAN16, ZSCAN16-AS1, ZSCAN2, ZSCAN20, ZSCAN21, ZSCAN26, ZSCAN30, ZSCAN31, ZSCAN32, ZSCAN5A, ZSCAN5A-AS1, ZSCAN9, ZSWIM2,
ZSWIM3, ZSWIM8, ZSWIM9, ZUP1, ZWILCH, ZWINT, ZXDC, ZZEF1

Factor: EN1 (engrailed homeobox 1)
